# TG(16:0/20:5(5Z,8Z,11Z,14Z,17Z)/22:2(13Z,16Z))

Organism: Homo sapiens
Source: Harmonizome dataset HMDB Metabolites of Enzymes
Set type: metabolite
Association: protein-metabolite associations by manual literature curation
Measurement: association by literature curation

Genes (34):
PNPLA3 CEL MOGAT3 SLC27A1 MOGAT2 DGAT1 MGLL PNLIP CES1 MTTP PNPLA4 CPT2 LIPA APOA5 APOC3 LIPC P4HB LIPF LIPE APOE CD36 LPL CETP PNLIPRP2 DGAT2
CPT1B MOGAT1 APOA4 LIPG PNLIPRP1 APOB APOA1 PLB1 CPT1A

Link: http://www.hmdb.ca/metabolites/HMDB44575
